Gene list: seminal vesicle fluid
Species: Homo sapiens
Database: Harmonizome dataset TISSUES Text-mining Tissue Protein Expression Evidence Scores
Description: The alkaline seminal vesicle fluid contributes 70% of semen volume and provides additional components, including the enzymes for coagulum formation. (BRENDA Tissue and Enzyme Source Ontology, BTO_0002053)
Set type: tissue
Association: protein-tissue associations from automated text-mining of biomedical literature
Measurement: association by text-mining

Genes (26):
- SEMG2 (semenogelin 2)
- ACR (acrosin)
- KLK3 (kallikrein related peptidase 3)
- PLA2G1B (phospholipase A2 group IB)
- POTEI (POTE ankyrin domain family member I)
- ACT
- PLA2G7 (phospholipase A2 group VII)
- POTEF (POTE ankyrin domain family member F)
- ACTG2 (actin gamma 2, smooth muscle)
- PRSS8 (serine protease 8)
- SEMG1 (semenogelin 1)
- ACTA2 (actin alpha 2, smooth muscle)
- SERPINA5 (serpin family A member 5)
- SERPINA4 (serpin family A member 4)
- RNASEH2A (ribonuclease H2 subunit A)
- PLA2G2A (phospholipase A2 group IIA)
- IGF2R (insulin like growth factor 2 receptor)
- LTF (lactotransferrin)
- LRP2 (LDL receptor related protein 2)
- MSH6 (mutS homolog 6)
- SCGB1A1 (secretoglobin family 1A member 1)
- NPPC (natriuretic peptide C)
- IGF1 (insulin like growth factor 1)
- LCN2 (lipocalin 2)
- ADM (adrenomedullin)
- CTSD (cathepsin D)
